# CASZ1 (castor zinc finger 1)

Organism: Homo sapiens
Source: ChEA3 tissue library, lymphatic
Content: genes co-expressed with the factor in samples of this tissue

Co-expressed genes (300):
STK35, CBFA2T2, CCDC120, OSBPL2, MAP3K9, NPC1, CNNM4, SCMH1, APPL2, PRR15L, ZNF746, TMC4, NPTXR, UBR4, NCOA6, MYSM1, DOP1B, CNNM3, BRD4, SLC29A2, POGZ, NIPAL3, PHF12, FUT3, PROM2,
ATXN3, CDC42BPG, EP300, SMAD7, ZBTB4, MECP2, ADCY2, SETD5, CAPRIN2, SPEN, TTC22, AP1M2, HID1, PTGR2, BICRAL, SEPTIN3, PLEKHA7, ADGRV1, MARVELD3, CLDN4, PATJ, USP36, NDRG1, GRHL2, RP11-629O19.1,
HHLA1, ARHGAP8, GRIN2C, KDM6B, ALOX12P2, FHIP1A, KIAA1328, CEP89, UPK3B, B4GALNT4, OR10D3, ARHGEF34P, MPP2, RIMS4, PCDHGC4, MPPE1, CRTC3, TMEM131, TUB, DNM2, RAB11FIP4, GABRP, LARP4B, PHF2, LA16C-431H6.6,
PHF8, CDH12, AC006539.3, SYT4, ZNF875, EDN2, KMT2B, LRRK1, DMBX1, CALB1, ZNF335, TRMT2B, CATSPER2, RP11-40A7.2, SLC44A4, STIMATE-MUSTN1, ASH1L, RALGAPB, ADGRL1, SIDT1, KMT2D, RP11-744K17.8, REV1, UBN2, ESRP1,
RNF41, TFAP4, ZNF783, KDM6A, BSPRY, SLC52A3, SLC22A5, HNRNPA1P49, FRK, KDF1, DCAKD, AC013410.2, SRRM2, RALGDS, GAREM1, AFF4, TNIP3, DSG2, KMT2A, NFATC2, RAPGEF1, CLDN7, PLXNA3, DAPK2, CCDC57,
KMT2C, MTND5P11, ILDR1, PRRC2B, LMTK3, TOM1L1, SIK3, KDM3B, PCNX3, CBLC, MPP7, TP53BP2, IQCN, NEO1, WFDC1, RP13-619I2.2, PACS1, OCLN, SH2D4A, MAU2, WNK3, PDZD8, SIPA1L3, CDK12, PUM1,
DNHD1, VPS53, ARRDC5, FAM228B, CDK19, OTUD3, AKT2, CCDC85C, EPS8L1, CHD6, KANSL1, RNPC3, SACK1F, FGFRL1, SOD2, CREBBP, ARHGAP32, CARNS1, MEF2D, RNF115, TTC12, MARF1, SKI, KB-1562D12.2, RUBCN,
RERE, ABCC1, COLGALT2, GPRIN2, PARP6, SEMA4B, CNOT1, DIDO1, GON4L, EBF4, STPG1, FSCN2, SCGB3A2, PTPN23, TNS4, VPS13D, OVOL2, CNOT3, TFAP2C, RP11-188C12.2, GLB1L2, RALGAPA1, PCNX2, TRAPPC10, CNKSR1,
MTND5P30, NCOA1, INO80, FAM229A, RWDD2A, GKAP1, KRR1P1, PRR12, RP11-174F8.1, OVGP1, UNK, CLDN3, TMPRSS4, ETV3, MUC20, PIK3C2B, ZXDB, MAP3K10, ZBTB37, ATXN7, HLCS, CATSPERG, CCDC154, PIGG, ZBTB25,
LDB1, TBC1D20, CCDC78, RALGPS1, WHAMM, SULT2B1, STAG3L5P, CACNA2D2, RBM33, UGT8, DSC2, KATNAL2, EML5, BICRA, LRRC56, MFSD6, SUN2, TNRC6B, BNIP3P8, RBBP8NL, RP11-928F19.3, TTC39B, NUPR1, MTCO1P9, VWA7,
WNT7B, SLC9A2, KRABD3, JMJD7-PLA2G4B, ZNF587B, ANKRD23, SPINT2, HEMK1, RPL7AP10, LARGE1, PRKCI, MSLN, PLEKHB1, MAP7, CCNT1, SLC6A20, MARK2, USP54, COG1, OR7E116P, TTC3, AKNA, KLK11, CHD2, ANKLE2,
ZNF609, XPNPEP3, RREB1, NF1, SMIM22, FMNL1, COL28A1, CTD-2010I16.1, CFAP69, BRD1, ERBB3, USF3, PRSS53, CYB561, BLOC1S6, RUNX3, POU6F1, BRD10, TENT4B, KDM5C, NDST2, TTC34, WWC1, TNK1, GAGE1
